# negative regulation of centriole-centriole cohesion

Organism: Sus scrofa
Source: Gene Ontology annotations
Aspect: biological process
Evidence codes: IEA electronic annotation

Any process that stops, prevents or reduces the frequency, rate or extent of centriole-centriole cohesion.

Genes annotated directly (1):
- NEK2 (NIMA related kinase 2): involved in, IEA

Identifier: GO:1903126
Synonyms: down regulation of centriole-centriole cohesion; down-regulation of centriole-centriole cohesion; downregulation of centriole-centriole cohesion
Parent terms: is a negative regulation of cell cycle process; is a regulation of centriole-centriole cohesion
Regulates: negatively regulates centriole-centriole cohesion
